Organism: Homo sapiens
Source: Probes & Drugs

Targets (11):
- ALDH1A1 (aldehyde dehydrogenase 1 family member A1): biochemical pActivity 4.6
- AMPC: biochemical pActivity 4.05
- GAA (alpha glucosidase): biochemical pActivity 4.5
- HPGD (15-hydroxyprostaglandin dehydrogenase): biochemical pActivity 4.5
- HSD17B10 (hydroxysteroid 17-beta dehydrogenase 10): biochemical pActivity 4.4
- HTT (huntingtin): biochemical pActivity 4.95
- LMNA (lamin A/C): biochemical pActivity 5.65
- MAPK1 (mitogen-activated protein kinase 1): biochemical pActivity 4.5
- MAPT (microtubule associated protein tau): biochemical pActivity 5.2
- RORC (RAR related orphan receptor C): biochemical pActivity 4.45
- TSHR (thyroid stimulating hormone receptor): biochemical pActivity 4.8

Compound: PD228255
